Organism: Homo sapiens
Source: Harmonizome dataset GeneSigDB Published Gene Signatures
Set type: PubMedID
Association: gene-PubMedID associations by PubMedID of publication reporting gene signature
Measurement: association by data aggregation

Genes (23):
ADH1B CCNA1 COL5A1 CREBL2 CRYBG3 ENAH FABP5P11 FAM117A FOXJ3 GMPR HACD2 IL6R KIAA0040 N4BP2L1 NDUFB8 NEK2 PCBP2 PLXNA3 TNIK TTLL12 TUBB3 UBA7 VCAN

Set: 16540645-SuppTable4a
Study: PMID:16540645
Link: http://genesigdb.org/genesigdb/signaturedetail.jsp?signatureId=16540645-SuppTable4a
